OMIM Gene-Disease Associations
Organism: Homo sapiens
Source: Harmonizome
Disease- or phenotype-causing gene mutations for heritable human diseases or phenotypes curated from biomedical publications

charcot-marie-tooth disease, dominant intermediate a: GBF1
[blood group, knops system]: CR1
{multiple myeloma, susceptibility to}: CCND1
ventricular fibrillation, familial, 1: SCN5A
arrhythmogenic right ventricular dysplasia 1: TGFB3
?arthrogryposis, mental retardation, and seizures: SLC35A3
[uric acid concentration, serum, qtl5]: UAQTL5
thrombophilia due to elevated hrg: HRG
coenzyme q10 deficiency, primary, 6: COQ6
[blood group, ii]: GCNT2
?multiple congenital anomalies-hypotonia-seizures syndrome 3: PIGT
orofacial cleft 8: TP63
{celiac disease, susceptibility to, 12}: CELIAC12
polyarteritis nodosa, childhood-onset: ADA2
{hypercalciuria, absorptive, susceptibility to}: ADCY10
night blindness, congenital stationary, autosomal dominant 2: PDE6B
achromatopsia-2: CNGA3
severe combined immunodeficiency, b cell-negative: RAG1, RAG2
breast cancer, early-onset: BRIP1
leukemia, juvenile myelomonocytic: ARHGAP26, NF1, PTPN11
{hemolytic uremic syndrome, atypical, susceptibility to, 6}: THBD
leukocyte adhesion deficiency: ITGB2
  OMIM mapping confirmed by DO. [SN]. (Human Disease Ontology, DOID_6612)
deafness, autosomal dominant 44: CCDC50
hemophagocytic lymphohistiocytosis, familial, 3: UNC13D
nemaline myopathy 4, autosomal dominant: TPM2
pancreatic carcinoma, somatic: KRAS, RBBP8
renal cell carcinoma, somatic: VHL
rh-null disease, amorph type: RHCE
{vitamin b6 plasma level qtl 1}: B6QTL1
mental retardation, x-linked 30/47: PAK3
